Set: T98G-central nervous system
Species: Homo sapiens
Database: Enrichr library Achilles fitness
Set type: genes whose shRNA knockdown changes the fitness of a cancer cell line more than in other lines
Resource: http://www.broadinstitute.org/achilles

Fitness increased (162):
NEDD4 DDB1 RBM17 HRH2 DLX3 POLA1 NUTF2 RAB33A AGAP2 HNRNPA1L2 TRAF3 RPS4X NOXA1 MPG PQBP1 SNU13 WNT9B CACNA2D4 GADD45G KIR2DL4 B3GAT2 SF3B4 OR2L13 ZBTB18 SRRT
CRYBB2 CD151 UBE2R2 MXD4 PRDX1 CHD2 MFNG S100A7A OSGEP CCR8 SLC5A9 ZP2 PSMB6 CBR3 PPP2R2A PCBP1 SNRPC CHI3L2 RNF148 MGAT3 MS4A2 DDX19B RDH8 CAPN5 LTBP4
GPR35 PPP4C ADAR SLC35B1 EXOSC4 ILF3 GAK GSS ST6GALNAC6 ZNF257 GCLM CAND1 PSMD11 MCM2 NRIP3 LSM2 DDX46 PSME1 COPZ1 POLR2E PAFAH1B1 CSE1L HESX1 CYLD NSD2
BRSK1 ARF5 CCT5 MAP3K14 IL25 CD109 POLR2F ADPRHL1 ZNF737 VCP CHDH LAD1 OGFR DHPS WNT4 PLPPR2 NEFL SLC25A12 SUPT6H SCAP NAPA NOP16 COPS2 ECEL1 GPS1
UTP4 NUMBL RBM25 PSMB5 ST7 NUP93 ZNF222 PRPF38A SLC10A4 RANBP2 MYL7 TRIP13 SRSF3 PCDHA2 KRT1 RUVBL1 LSM3 PTPN12 UBE2H ZNF546 SF3B3 EHMT1 SYT11 SLC23A1 SRSF7
EIF2B3 HOXA4 ARG1 ZNF542P MAN1A1 PCDHA11 HSPA8 RWDD2A ABCB7 ZNF200 MED14 CISH COPA PSMA7 HES6 SEPTIN3 RPS25 ACTL6A RBBP4 SLC12A2 TRIM58 SSRP1 ARCN1 EIF2S2 SUZ12
DGCR2 ZCCHC3 SSH3 VPS28 NFATC3 MMP13 PPIE PUF60 DHX38 PCDHA6 KRT17 LRP6

Fitness decreased (151):
MNT, CYP2C9, TMEM14A, CHRNB2, GTF2A1L, RAB9A, NPTN, BRD8, MED13L, SELENOS, ZNF800, SLC16A1, CLDN14, FOXK2, ADORA1, AP4S1, PAWR, EXOSC9, ZEB2, PARP6, SNTB2, SARDH, PHF11, SULT1C4, C14orf39,
ITPR3, OR2T1, ABHD10, PLOD3, MXD3, NDUFB7, MAD1L1, ACCS, DDX50, RNF144A, GALNT6, ATP5PD, SP5, SGCB, EXOC2, USP30, ZNF124, KRT6A, CPAP, LHX5, MLC1, MOCS2, ERBB3, ZNF140, TTLL4,
WDR83, NDUFB4, DCP1B, LOC647208, SOX30, ACO2, CELA2B, PIK3CD, TRIB3, GYS2, CFAP20, CACNA2D2, CPLANE2, HNRNPA0, CNGA3, RAPGEF1, ARF4, AGBL3, PTGER1, RAB43, ATP6V1H, CBS, BTAF1, POLR1C, GTPBP3,
PRDX6, SOX18, H4C13, OR1E1, WNK1, GPR19, LBX1, HSD17B12, PCDH15, DSCAM, GRK7, SEMA5A, CCL7, BCL2L1, ETFDH, RXRG, EBAG9, ALG1L1P, JOSD1, ADGRD2, SLC6A9, MS4A7, IL1R1, SLC25A13, USP40,
FGD1, KIF5A, ISL1, CLSTN2, SATL1, PRDM12, CCR7, NFX1, ETV6, ARL13B, CP, ZNF41, LPAR1, GALNTL5, TSC22D2, KAT2B, GALNS, SYT9, GPX1, IL1B, MYF6, DNASE1L2, RNF130, DPP3, BMP7,
NR3C2, APOA5, ZNF37A, PRKN, ROBO3, CCL25, ITGA4, SLC4A8, MMP2, LRP3, EPB41, FZD8, PCSK9, GPR31, NPHP4, PTGS1, GMDS, CRK, GPX5, SLC37A1, PLCD3, PKD2L2, ITGB4, RHOB, MFAP1,
FAM120A
